Organism: Homo sapiens
Source: Human Reference Atlas ASCT+B tables
Organ: large intestine

Gene markers (2):
CD207 CD1A

Protein markers (2):
CD1A, CD207

Cell type: langerhans, large intestine
Located in: epidermis
